microRNA set: C10orf118
Species: Homo sapiens
Database: miEAA, NPInter mature

microRNAs (1):
hsa-miR-92a-1-5p
